# nuclear-transcribed mRNA catabolic process, endonucleolytic cleavage-dependent decay (GO:0000294)

Organism: Saccharomyces cerevisiae
Source: YeastEnrichr library GO Biological Process 2018
Set type: genes annotated to a Gene Ontology biological process

Genes (10):
POP1, POP3, POP4, POP5, POP6, POP7, POP8, RMP1, RNT1, RPP1
